Set: 15318170-Table3
Species: Homo sapiens
Database: Harmonizome dataset GeneSigDB Published Gene Signatures
Study: PMID:15318170
Link: http://genesigdb.org/genesigdb/signaturedetail.jsp?signatureId=15318170-Table3
Set type: PubMedID
Association: gene-PubMedID associations by PubMedID of publication reporting gene signature
Measurement: association by data aggregation

Genes (16):
BAG1 CASP3 GBP2 IFI16 IFIT1 IFITM1 IFNAR2 IFNGR2 IL11 IL1B IL1R1 IL33R IL6 IRF2 OAS2 STAT6
